Tobramycin Action Pathway
Homo sapiens, PathWhiz, Enrichment Map gene sets

Identifier: PW000688

Genes (1):
- rplS
